BST1 (Saccharomyces cerevisiae): relations recorded in curated interaction databases

BST1 interacts with CCR4 (BioGRID) [PMID 29158339]; GAS1 (BioGRID) [PMID 16319176]; SSA2 (IntAct) [PMID 19536198].